primitive heart tube
Mus musculus, Alliance of Genome Resources curated wild-type expression

Identifier: EMAPA:16215
Parent terms: part of heart
Child terms with annotated genes: primitive heart tube endocardial tube (6); primitive heart tube cardiac muscle (12); bulbus cordis (61); common atrial chamber (143); outflow tract (396); primitive ventricle (321)
Aspect: anatomical structure
Further genes annotated only to more specific terms: 531

Genes expressed here (48):
- Acta1 (actin alpha 1, skeletal muscle): (TS12, RNA in situ) PMID:3075543
- Actc1 (actin, alpha, cardiac muscle 1): (TS12, RNA in situ) PMID:3075543; (TS12, RNA in situ) PMID:1525038
- Ankrd1 (ankyrin repeat domain 1): (TS12, RNA in situ) PMID:11336496
- Armh4 (armadillo-like helical domain containing 4): (TS12, RNA in situ) PMID:31655130
- Bmp2 (bone morphogenetic protein 2): (TS12, RNA in situ) PMID:19393343
- Bmper (BMP-binding endothelial regulator): (TS12, RNA in situ) PMID:14516682
- Casz1 (castor zinc finger 1): (TS12, RNA in situ) PMID:12351199
- Ccbe1 (collagen and calcium binding EGF domains 1): (TS12, RNA in situ) PMID:22252499
- Cited1 (Cbp/p300-interacting transactivator with Glu/Asp-rich carboxy-terminal domain 1): (TS12, RNA in situ) PMID:9533950
- Dpf3 (double PHD fingers 3): (TS12, RNA in situ) PMID:18765789
- Dvl2 (dishevelled segment polarity protein 2): (TS12, RNA in situ) PMID:8887313
- Eno3 (enolase 3, beta muscle): (TS12, RNA in situ) PMID:1525038
- Ep300 (E1A binding protein p300): (TS12, immunohistochemistry) PMID:19272189
- Flnc (filamin C, gamma): (TS12, RNA in situ) PMID:10679933
- Gata4 (GATA binding protein 4): (TS12, RNA in situ) PMID:11245568; (TS12, RNA in situ) PMID:8045339
- Gata6 (GATA binding protein 6): (TS12, knock-in reporter) PMID:9895320
- Hand1 (heart and neural crest derivatives expressed 1): (TS12, knock-in reporter) PMID:16680724; (TS12, RNA in situ) PMID:9576835
- Hand2 (heart and neural crest derivatives expressed 2): (TS12, RNA in situ) PMID:11336496
- Hey1 (hairy/enhancer-of-split related with YRPW motif 1): (TS12, RNA in situ) PMID:10588864
- Hey2 (hairy/enhancer-of-split related with YRPW motif 2): (TS12, RNA in situ) PMID:10588864
- Hic2 (hypermethylated in cancer 2): (TS12, knock-in reporter) PMID:24748541
- Hopx (HOP homeobox): (TS12, RNA in situ) PMID:12297046
- Irx4 (Iroquois homeobox 4): (TS12, RNA in situ) PMID:16680724
- Isl1 (ISL1 transcription factor, LIM/homeodomain): (TS12, RNA in situ) PMID:22252499
- Kdr (kinase insert domain protein receptor): (TS12, RNA in situ) PMID:8223275
- Lbh (limb-bud and heart): (TS12, RNA in situ) PMID:11336496
- Mef2c (myocyte enhancer factor 2C): (TS12, RNA in situ) PMID:8026334
- Meox2 (mesenchyme homeobox 2): (TS12, immunohistochemistry) PMID:9118475
- Mov10l1 (Mov10 like RISC complex RNA helicase 1): (TS12, RNA in situ) PMID:11397016
- Myh7 (myosin, heavy polypeptide 7, cardiac muscle, beta): (TS12, RNA in situ) PMID:7893599
- Myl7 (myosin, light polypeptide 7, regulatory): (TS12, RNA in situ) PMID:9097020
- Myocd (myocardin): (TS12, knock-in reporter) PMID:25174608; (TS12, RNA in situ) PMID:21305474
- Nfatc1 (nuclear factor of activated T cells, cytoplasmic, calcineurin dependent 1): (TS12, immunohistochemistry) PMID:9515964
- Nkx2-5 (NK2 homeobox 5): (TS12, RNA in situ) PMID:11336496
- Pitx2 (paired-like homeodomain transcription factor 2): (TS12, RNA in situ) PMID:10021341; (TS12, RNA in situ) PMID:11245568; 1 more
- Popdc2 (popeye domain containing 2): (TS12, RNA in situ) PMID:10882522
- Rubie (RNA upstream of Bmp4 expressed in inner ear): (TS12, RNA in situ) PMID:31784461
- Slc8a1 (solute carrier family 8 (sodium/calcium exchanger), member 1): (TS12, RNA in situ) PMID:10525196
- T (brachyury, T-box transcription factor T): (TS12, immunohistochemistry) PMID:16545989
- Tagln (transgelin): (TS12, knock-in reporter) PMID:20428474
- Tbx20 (T-box 20): (TS12, RNA in situ) PMID:11118890
- Tbx5 (T-box 5): (TS12, RNA in situ) PMID:10864469
- Tgfb2 (transforming growth factor, beta 2): (TS12, RNA in situ) PMID:7687212
- Tmod1 (tropomodulin 1): (TS12, RNA in situ) PMID:7851652
- Tmsb4x (thymosin, beta 4, X chromosome): (TS12, RNA in situ) PMID:14516662
- Tnc (tenascin C): (TS12, knock-in reporter) PMID:12823230
- Tnnc1 (troponin C, cardiac/slow skeletal): (TS12, RNA in situ) PMID:8045339
- Tnnt2 (troponin T2, cardiac): (TS12, RNA in situ) PMID:11331973
